Organism: Homo sapiens
Source: GenCC gene-disease validity submissions

Genes (1):
- HBB (hemoglobin subunit beta): strong (autosomal recessive, Labcorp Genetics (formerly Invitae)) PMID:6268660 PMID:20301551; supportive (autosomal recessive, Orphanet) PMID:20301551 PMID:24361300; strong (autosomal recessive, PanelApp Australia) PMID:20301599 PMID:29700171; definitive (autosomal recessive, Natera)

Disease: sickle cell disease
Identifier: MONDO:0011382
